Organism: Rattus norvegicus
Source: Alliance of Genome Resources disease annotations
Evidence codes: IDA direct assay; IEA electronic annotation; IEP expression pattern; IMP mutant phenotype

Associated genes (33):
- Adcyap1 (adenylate cyclase activating polypeptide 1): implicated, IDA PMID:15702783
- Arg1 (arginase 1): implicated, IDA PMID:20697209
- Becn1 (beclin 1): marker, IEP PMID:21926933
- Birc5 (baculoviral IAP repeat-containing 5): marker, IEP PMID:12604914
- Btg2 (BTG anti-proliferation factor 2): marker, IEP PMID:9712737
- Calca (calcitonin-related polypeptide alpha): implicated, IDA PMID:19684430
- Casp3 (caspase 3): marker, IEP PMID:18288275
- Ccl2 (C-C motif chemokine ligand 2): marker, IEP PMID:18642776 | implicated, IDA PMID:19050604
- Cd46 (CD46 molecule): marker, IEP PMID:16425382
- Cd59b (CD59b molecule): marker, IEP PMID:16425382
- Ctsb (cathepsin B): marker, IEP PMID:17723883
- Cxcl1 (C-X-C motif chemokine ligand 1): marker, IEP PMID:19818401
- Cxcl2 (C-X-C motif chemokine ligand 2): marker, IEP PMID:18642776
- Icam1 (intercellular adhesion molecule 1): marker, IEP PMID:20950211
- Il17a (interleukin 17A): marker, IEP PMID:22990529
- Il1b (interleukin 1 beta): marker, IEP PMID:22964727
- Il1rn (interleukin 1 receptor antagonist): implicated via orthology, IEA based on IL1RN (Hsa)
- Il6 (interleukin 6): marker, IEP PMID:19050604 | implicated, IDA PMID:11780340
- Mif (macrophage migration inhibitory factor): implicated, IDA PMID:12612911
- Mmp2 (matrix metallopeptidase 2): marker, IEP PMID:11590325
- Nfkbia (NFKB inhibitor alpha): marker, IEP PMID:19174608
- Nos1 (nitric oxide synthase 1): implicated, IDA PMID:23300603
- Nos2 (nitric oxide synthase 2): marker, IEP PMID:15257108
- Pdx1 (pancreatic and duodenal homeobox 1): marker, IEP PMID:12210084
- Rela (RELA proto-oncogene, NF-kB subunit): marker, IEP PMID:18241655
- Selp (selectin P): implicated, IMP PMID:19451746
- Serpine1 (serpin family E member 1): marker, IEP PMID:17446839 | marker via orthology, IEA based on SERPINE1 (Hsa)
- Serpinf2 (serpin family F member 2): implicated, IDA PMID:10423332
- Tacr1 (tachykinin receptor 1): marker, IEP PMID:12857498
- Tbxas1 (thromboxane A synthase 1): implicated, IDA PMID:9700944
- Tlr2 (toll-like receptor 2): marker, IEP PMID:16524509
- Tlr4 (toll-like receptor 4): marker, IEP PMID:16524509
- Tlr9 (toll-like receptor 9): marker, IEP PMID:18376319

Disease: acute necrotizing pancreatitis
An acute pancreatitis that is characterized by one or more areas of necrosis in the pancreas with varying degree of involvement of the surrounding tissues or organ systems.
Identifier: DOID:0080998
Synonyms: necrotizing pancreatitis
Parent terms: is a acute pancreatitis
